Organism: Mus musculus
Source: Gene Ontology annotations
Aspect: molecular function
Evidence codes: EXP inferred from experiment; IBA biological aspect of ancestor; IEA electronic annotation; IMP mutant phenotype; ISO sequence orthology; ISS sequence or structural similarity; TAS traceable author statement

Genes annotated directly (3):
- Ptgr2 (prostaglandin reductase 2): enables, EXP PMID:17449869; TAS; IEA; ISS; 2 more
- Ptgr1 (prostaglandin reductase 1): enables, IEA; ISS; IBA; ISO
- Ptgr3 (prostaglandin reductase 3): enables, IMP PMID:23821743; IEA; IBA

GO term: 15-oxoprostaglandin 13-reductase [NAD(P)+] activity
Catalysis of the reaction: 13,14-dihydro-15-oxo-prostaglandin E2 + NAD(P)+ = 15-oxoprostaglandin E2 + H+ + NAD(P)H.
Identifier: GO:0047522
Synonyms: (5Z)-(15S)-11alpha-hydroxy-9,15-dioxoprostanoate:NAD(P)+ delta13-oxidoreductase activity; 15-oxo-Delta(13)-prostaglandin reductase activity; 15-oxoprostaglandin 13-oxidase [NAD(P)+] activity; 15-oxoprostaglandin 13-oxidase activity
Parent terms: is a oxidoreductase activity, acting on the CH-CH group of donors, NAD or NADP as acceptor
